Phenotype: inviable after spore germination, single cell division, abnormal cell shape
Species: Schizosaccharomyces pombe
Database: PomBase single-locus phenotype annotations
Description: A phenotype in which a spore germinates to produce cell that has an abnormal shape and undergoes a single round of cell division.
Identifier: FYPO:0002420
Synonyms: inviable following spore germination, single cell division, abnormal cell shape; inviable germinated spore, single cell division, abnormal cell shape; lethal after spore germination, single cell division, abnormal cell shape
Parent terms: is a inviable after spore germination, single cell division; is a inviable vegetative cell with abnormal cell shape
Child terms with annotated genes: inviable after spore germination, single cell division, with elongated germ tube (4)

Genes whose perturbation gives this phenotype (45):
- erg25 (C-4 methylsterol oxidase): erg25delta (deletion, microscopy) PMID:23697806
- hcn1 (anaphase-promoting complex TPR lobe accessory factor subunit Hcn1/Apc12): hcn1delta (deletion, microscopy) PMID:23697806
- gpi15 (pig-H family GPI synthesis protein): gpi15delta (deletion, microscopy) PMID:23697806
- erg8 (phosphomevalonate kinase): erg8delta (deletion, microscopy) PMID:23697806
- pre10 (proteasome core particle subunit alpha 7 Pre10): pre10delta (deletion, microscopy) PMID:23697806
- nce103 (carbonate dehydratase): nce103delta (deletion, microscopy) PMID:23697806
- mtr4 (TRAMP complex ATP-dependent RNA helicase subunit Mtr4): mtr4delta (deletion, microscopy) PMID:23697806
- sec10 (exocyst complex subunit Sec10): sec10delta (deletion, microscopy) PMID:23697806
- trp4 (phosphoribosylanthranilate transferase Trp4): trp4delta (deletion, microscopy) PMID:23697806
- rpb7 (DNA-directed RNA polymerase II subunit Rpb7): rpb7delta (deletion, microscopy) PMID:23697806
- pup3 (proteasome core particle subunit beta 3 Pup3): pup3delta (deletion, microscopy) PMID:23697806
- enp2 (rRNA processing protein Enp2): enp2delta (deletion, microscopy) PMID:23697806
- brx1 (ribosome biogenesis protein brx1): brx1delta (deletion, microscopy) PMID:23697806
- fcf2 (rRNA processing protein Fcf2): fcf2delta (deletion, microscopy) PMID:23697806
- sec62 (translocation subcomplex subunit Sec62): sec62delta (deletion, microscopy) PMID:23697806
- lto1 (ribosome biogenesis protein Lto1): lto1delta (deletion, microscopy) PMID:23697806
- trp2 (tryptophan synthase): trp2delta (deletion, microscopy) PMID:23697806
- syf2 (SYF2 family splicing factor syf2): syf2delta (deletion, microscopy) PMID:23697806
- sec1 (SNARE-binding protein Sec1): sec1delta (deletion, microscopy) PMID:23697806
- rgf3 (RhoGEF for Rho1, Rgf3): rgf3delta (deletion, microscopy) PMID:23697806
- rix1 (ribosome biogenesis protein Rix1): rix1delta (deletion, microscopy) PMID:23697806
- ceo5 (TTC27 family TPR repeat-containing protein): ttc27delta (deletion, microscopy) PMID:23697806
- utp24 (rRNA endonuclease Utp24): utp24delta (deletion, microscopy) PMID:23697806
- erb1 (WD repeat/BOP1NT protein): erb1delta (deletion, microscopy) PMID:23697806
- hrf1 (COPII-coated vesicle-associated protein Hrf1): yif1delta (deletion, microscopy) PMID:23697806
- ost3 (oligosaccharyltransferase gamma subunit Ost3): ost3delta (deletion, microscopy) PMID:23697806
- gpi13 (pig-O family ethanolamine phosphate transferase): gpi13delta (deletion, microscopy) PMID:23697806
- hem1 (5-aminolevulinate synthase): hem1delta (deletion, microscopy) PMID:23697806
- ypp1 (cargo transport protein Ypp1): ypp1delta (deletion, microscopy) PMID:23697806
- uso1 (ER to Golgi tether Uso1): uso1delta (deletion, microscopy) PMID:23697806
- sum3 (translation initiation RNA helicase Sum3): sum3delta (deletion, microscopy) PMID:23697806
- pol1 (DNA-directed DNA polymerase alpha catalytic subunit POL1): pol1delta (deletion, microscopy) PMID:9693370; pol1-D984N (amino_acid_mutation, Not assayed or wild type, microscopy) PMID:9693370; pol1-ts13 (partial_amino_acid_deletion, Not assayed or wild type, microscopy) PMID:9693370
- rpc31 (DNA-directed RNA polymerase III subunit Rpc31): rpc31delta (deletion, microscopy) PMID:23697806
- sed5 (SNARE protein Sed5): sed5delta (deletion, microscopy) PMID:23697806
- mrpl51 (mitochondrial 54S ribosomal protein mL43): mrpl51delta (deletion, microscopy) PMID:23697806
- usp107 (U1 snRNP-associated protein Usp107): usp107delta (deletion, microscopy) PMID:23697806
- erg12 (mevalonate kinase Erg12): erg12delta (deletion, microscopy) PMID:23697806
- phs1 (phosphoprotein phosphatase Phs1): phs1delta (deletion, microscopy) PMID:23697806
- gwt1 (glucosaminyl-phosphotidylinositol O-acyltransferase): gwt1delta (deletion, microscopy) PMID:23697806
- gas1 (1,3-beta-glucanosyltransferase Gas1): gas1delta (deletion, microscopy) PMID:23697806
- hom2 (aspartate semialdehyde dehydrogenase): hom2delta (deletion, microscopy) PMID:23697806
- erg9 (squalene synthase Erg9): erg9delta (deletion, microscopy) PMID:23697806
- rpc82 (DNA-directed RNA polymerase III complex subunit Rpc82): rpc82delta (deletion, microscopy) PMID:23697806
- cdc23 (MCM-associated protein Mcm10): cdc23delta (deletion, microscopy) PMID:23697806
- swp1 (oligosaccharyltransferase delta subunit Swp1): swp1delta (deletion, microscopy) PMID:23697806

Further genes annotated to more specific terms (4):
mcm2 orc2 spf30 tna1
